pre-mRNA 3'-splice site binding
Arabidopsis thaliana, Gene Ontology annotations

Binding to a pre-mRNA 3' splice site sequence.

Identifier: GO:0030628
Synonyms: pre-mRNA 3' splice site binding
Parent terms: is a pre-mRNA binding
Aspect: molecular function
Evidence codes: IBA biological aspect of ancestor; IEA electronic annotation

Genes annotated directly (3):
- AT3G45950 (Pre-mRNA splicing Prp18-interacting factor): enables, IEA; IBA
- SMP1: enables, IEA; IBA
- SMP2 (Pre-mRNA splicing Prp18-interacting factor): enables, IEA; IBA

Genes annotated directly: enables, IBA (6):
ATU2AF65A, ATU2AF35A, AT1G60900, U2AF35B, AT2G33435, AT1G10320
